# hsa-miR-4522

Organism: Homo sapiens
Source: Harmonizome dataset TargetScan Predicted Conserved microRNA Targets
Set type: microRNA
Association: target gene-microRNA associations predicted using conserved miRNA seed sequences
Measurement: association by computational motif search

Genes (138):
WDR5, MYL12A, BDP1, FSCN3, ADAMTS17, DMXL1, AIF1, ST3GAL5, SPON1, CHRD, FGFBP3, KLF14, RBM38, USP54, HJV, SMARCA1, DIPK2B, CILP2, ZNF689, BRPF1, UBQLN3, RORA, GPBP1, RLIM, KCNJ14,
IL16, ANKRD13A, UPF2, RBMS2, MYO5A, CYB5R3, SEPSECS, ZNF275, MAP3K9, SHANK3, USP46, KCNK10, VAPA, RBM15B, NFATC4, FSTL3, IMPDH1, SPEM2, USP15, OPCML, SSR1, PDLIM2, MOGS, TMEM184B, ELAVL1,
SBF1, MAP4K4, CNGB1, TMEM242, GDAP2, SVOP, CCNT2, PCNX1, REPS2, SKI, RSU1, YPEL2, HAPLN1, PRDM16, MCFD2, DCAF12, EFNA3, RANBP10, ATOSB, CDC42EP3, SCAI, ARHGAP31, CADM4, TUSC2, HLA-DQB2,
CDS1, CREBRF, ABHD4, ARHGEF17, FKBP3, KDM2A, STX1B, METTL9, CD84, RAD50, PURB, OLFM3, PAX8, MED1, DCUN1D4, MCL1, UNC5B, ZFHX2, UBE2L3, LCOR, POU2AF1, FAF2, NAV1, SYT11, BMP8B,
ARL8A, SCML4, ERBIN, RC3H1, DAGLA, TRIQK, SZRD1, DCC, PDGFRB, TNS4, DNAL1, TYW5, DOT1L, ITGA10, HIC2, CBL, RAB39B, TET3, MXD4, RAB5B, MTDH, CCDC69, SOCS6, STXBP5L, NEUROD2,
GNAT1, NPAS3, IDS, C14orf119, MLEC, CUX1, TRPS1, LPP, SPRY3, SAMD12, FAIM2, ATG13, ZDHHC9

Link: http://www.targetscan.org/cgi-bin/targetscan/vert_70/targetscan.cgi?mirg=hsa-miR-4522
